# RNA mislocalized to nucleolus during vegetative growth

Organism: Schizosaccharomyces pombe
Source: PomBase single-locus phenotype annotations

A cell phenotype observed in the vegetative growth phase of the life cycle in which an RNA that is not normally found in the nucleolus is observed there.

Genes whose perturbation gives this phenotype (1):
- mamRNA: mamRNA-5'+3'SSmut (nucleotide_mutation, Overexpression, microscopy) PMID:40185772

Identifier: FYPO:0008437
Parent terms: is a mislocalized RNA during vegetative growth
